GO term: DNA helicase activity
Species: Bos taurus
Database: Gene Ontology annotations
Description: Unwinding of a DNA helix, driven by ATP hydrolysis.
Identifier: GO:0003678
Synonyms: ATP-dependent DNA helicase activity
Parent terms: is a helicase activity; is a ATP-dependent activity, acting on DNA
Child terms with annotated genes: four-way junction helicase activity (4); single-stranded DNA helicase activity (18); double-stranded DNA helicase activity (2); 3'-5' DNA helicase activity (18); 5'-3' DNA helicase activity (11); forked DNA-dependent helicase activity (2)
Aspect: molecular function
Evidence codes: IBA biological aspect of ancestor; IEA electronic annotation; ISS sequence or structural similarity

Genes annotated directly (8):
- MCM2 (minichromosome maintenance complex component 2): contributes to, IEA | enables, IEA
- DHX30 (DExH-box helicase 30): enables, IBA
- RTEL1 (regulator of telomere elongation helicase 1): enables, IEA; ISS; IBA
- RAD50 (RAD50 double strand break repair protein): contributes to, IEA
- HFM1 (helicase for meiosis 1): enables, IBA
- MCM7 (minichromosome maintenance complex component 7): contributes to, ISS | enables, IEA; ISS
- DHX36 (DEAH-box helicase 36): enables, IEA; ISS; IBA
- MCM6 (minichromosome maintenance complex component 6): contributes to, IEA; ISS | enables, IEA

Genes annotated directly: enables, IEA (24):
BLM, CHD1L, CHD8, DDX11, DHX9, DNA2, ERCC3, ERCC6L, FBH1, HELB, MCM3, MCM4, MCM5, NAV2, PIF1, POLQ, RECQL, RECQL5, RUVBL1, SUPV3L1, TWNK, WRN, XRCC5, XRCC6

Genes annotated directly: enables, IEA; IBA (4):
ERCC2, RUVBL2, G3BP1, BRIP1

Shown not to apply (2):
- DNA2 : enables, ISS
- ZRANB3 (zinc finger RANBP2-type containing 3): enables, ISS

Further genes annotated to more specific terms (17):
- ZGRF1 (zinc finger GRF-type containing 1)
- FANCM (FA complementation group M)
- RECQL4 (RecQ like helicase 4)
- CHTF18 (chromosome transmission fidelity factor 18)
- SMARCAL1 (SWI/SNF related, matrix associated, actin dependent regulator of chromatin, subfamily a like 1)
- RFC2 (replication factor C subunit 2)
- UPF1 (UPF1 RNA helicase and ATPase)
- RFC3 (replication factor C subunit 3)
- RFC4 (replication factor C subunit 4)
- DSCC1 (DNA replication and sister chromatid cohesion 1)
- IGHMBP2 (immunoglobulin mu DNA binding protein 2)
- ASCC3 (activating signal cointegrator 1 complex subunit 3)
- MCM9 (minichromosome maintenance 9 homologous recombination repair factor)
- SETX (senataxin)
- HELQ (helicase, POLQ like)
- MCM8 (minichromosome maintenance 8 homologous recombination repair factor)
- CHTF8 (chromosome transmission fidelity factor 8)
